Cell type: cervicothoracic ganglion VIP neuron, peripheral nervous system
Species: Homo sapiens
Database: Human Reference Atlas ASCT+B tables
Located in: cervicothoracic ganglion
Organ: peripheral nervous system
References: Kokubun (2019) http://dx.doi.org/10.1016/j.tice.2019.04.006; http://dx.doi.org/10.1016/j.tice.2019.04.006

Protein markers (1):
VIP
